MCM3
Homo sapiens, Harmonizome dataset NURSA Protein-Protein Interactions

minichromosome maintenance complex component 3. The protein encoded by this gene is one of the highly conserved mini-chromosome maintenance proteins (MCM) that are involved in the initiation of eukaryotic genome replication. The hexameric protein complex formed by MCM proteins is a key component of the pre-replication complex (pre_RC) and may be involved in the formation of replication forks and in the recruitment of other DNA replication related proteins. This protein is a subunit of the protein complex that consists of MCM2-7. It has been shown to interact directly with MCM5/CDC46. This protein also interacts with and is acetylated by MCM3AP, a chromatin-associated acetyltransferase. The acetylation of this protein inhibits the initiation of DNA replication and cell cycle progression. Two transcript variants encoding different isoforms have been found for this gene. [provided by RefSeq, Jul 2012] (NCBI Entrez Gene Database, 4172)

Link: http://www.ncbi.nlm.nih.gov/gene/4172
Set type: interacting protein
Association: protein-protein associations by co-occurrence of proteins in complexes recovered using IP-MS
Measurement: protein complex by immuno-precipitation followed by mass spectrometry

Genes (5):
MCM7 MCM6 MCM2 MCM5 MCM4
